Organism: Homo sapiens
Source: Enrichr library DisGeNET
Set type: genes associated with a disease
Resource: https://www.disgenet.org

Genes (9):
- CYP19A1 (cytochrome P450 family 19 subfamily A member 1)
- TMPRSS13 (transmembrane serine protease 13)
- AP4E1 (adaptor related protein complex 4 subunit epsilon 1)
- CYP17A1 (cytochrome P450 family 17 subfamily A member 1)
- MSMB (microseminoprotein beta)
- SHBG (sex hormone binding globulin)
- CNTNAP2 (contactin associated protein 2)
- LMLN (leishmanolysin like peptidase)
- MST1 (macrophage stimulating 1)

Set: Stuttering, Developmental
